MAST2 (microtubule associated serine/threonine kinase 2)
Homo sapiens, KEA3, STRING library

Content: functional partners from STRING

Associated proteins (649):
ACER3, PATJ, PNPLA8, PRX, NSD3, ENSA, RPL39, GRINA, TMEM87B, PLK4, PIK3CA, SYNJ2BP, YEATS4, DUSP23, BAIAP2, SSH3, ANKHD1, YY2, CHAF1B, E2F6, CCNB2, SCP2, DUSP10, RYK, SPG11,
DACH2, FXYD4, WDR13, DUSP18, EPM2A, AFG1L, UBE2L3, APEX1, HNRNPL, MSH2, ERICH1, SCGN, TP53, SNTB1, APEX2, SENP6, DUSP5, DUSP1, BUB1B, SLC34A1, E2F4, PIF1, E2F1, PTEN, NEK9,
LIN7C, PPDPF, CD46, DLG2, TDRD9, TDRD1, PARD6G, PRRC1, YWHAE, TADA2A, PALS1, NLN, RGS12, ELN, GLTP, SLC35B2, DMBX1, S1PR2, MCM7, CCND1, SLC35G5, E2F3, DUSP16, DCLRE1C, EVA1B,
IL5, YWHAZ, ADCK2, TBP, NUDT3, SF3A1, LGALS3, HIVEP3, DAB2, MIP, CDK16, SRC, VAC14, WIPF3, DUSP21, ZMYM3, RAD54L, MKNK1, TEX14, PARS2, PDLIM1, ITGA11, RNASE3, TBC1D12, ANO3,
TDRKH, LATS1, SCN10A, CENPW, NUDT5, GPD2, HACD2, RHEBL1, TMOD2, CASP9, CDC42BPB, PGBD5, IRAK1, MYC, GUK1, DPY19L4, DUSP19, CD19, PIGO, KIF11, DUSP8, ATAD3B, NDUFAF2, BRCA2, ORC1,
INS, HIRA, TNS4, HENMT1, C2CD5, ZCCHC14, DLG4, FKTN, PLK5, MEPCE, DPY19L3, WDR64, SAXO6, DLG3, STYXL2, PCSK2, FDX1, PRKCSH, GPBP1L1, ALKBH1, MPP2, DUSP3, MXRA7, LDLRAP1, SLCO1B3,
JADE2, DNAJC9, GIPC3, GPALPP1, MLF2, CCNA2, ZCCHC17, ARID1A, MCM2, KRAS, B3GLCT, PDGFRA, EPS15, HARBI1, RHOT1, ELAVL2, DRC5, U2AF2, MAEL, ZNF343, IGSF21, RUFY1, ASPM, VEGFA, DYNC1I2,
DBNL, PRDX1, PAAF1, CABLES1, SSH1, PTPDC1, CTNND2, PI3, INCENP, SYCE1, DPY19L1, KLC3, DPY19L2, CDKN1B, NIN, WIPF2, ANK1, RAD51, BFSP2, QRICH1, SLCO1C1, PLAG1, CAP1, PLEKHA8, HDX,
YWHAG, SLC22A15, SLC9A3, BFSP1, BUB1, MPP3, PIK3R3, GFER, ELAVL4, STK11, PDHX, RAG1, PHLPP2, CSE1L, LIN7B, C1GALT1C1, ATN1, SIRT6, MACF1, TSPOAP1, MASTL, S100A12, OR5A1, CHTF18, ESPL1,
LPCAT1, SLC25A3, DUSP22, PAK5, AP3D1, CABIN1, NEK2, SNTA1, ORC2, INTS6, RNF145, TMF1, TOE1, GMDS, TIMM22, TPTE2, MAP4K3, AURKAIP1, ITPR3, SMG1, SCRIB, DCTN4, MCM4, CHEK2, L1TD1,
DUSP26, ALDH4A1, DUSP2, MAN2C1, ETS2, RHPN1, USP20, SLC31A1, DUSP7, HEXA, SALL3, DNAI2, PDZD11, MPPE1, TTK, HES2, CUL9, IGF1, CDC14B, CDKN2AIP, PLK3, PTPN4, ALDH16A1, DVL1, PHF21A,
PPP2R2C, ACSBG1, AKAP1, DUSP15, SAMHD1, ICMT, PTK2, RIMS1, LMO7, PPP2R2D, TTC12, SLCO1B7, BAZ2B, ARPP19, EXO1, MICU2, TRIM27, NEDD4, FZR1, ADAR, FBXW7, RACGAP1, SVEP1, SIK3, ALDH6A1,
PSMD9, DUSP12, GAK, FAM171A2, DGUOK, TNFSF10, GPR37L1, PRSS53, UNC79, PIGQ, ISCU, PDZRN3, WFDC1, DUSP14, BMPR1A, PIP5K1A, CCNB1, FOXO3, POLB, ASH1L, PDE4A, RBM8A, DYNC1I1, SAT1, RNASEH2A,
DUSP6, DICER1, CDT1, HEXIM2, NOTCH1, HACD3, FCER2, POLA1, TTBK1, FASTK, MTOR, ASB14, SLC33A1, COL20A1, CIT, STYXL1, UBE2E3, DCLK1, IL4, COL24A1, RASSF1, COX20, SHC1, SDCBP2, KIT,
PALM2AKAP2, PLK2, A1BG-AS1, FUS, SCAF1, OSBP, STXBP4, DUSP13B, CDHR2, NLRP3, CYFIP2, TAOK1, SOX13, PPARG, CLSTN1, EFR3A, KHDC1, GOPC, DBR1, CCNB3, ANKS6, MLH1, HIC2, VWA1, SYN2,
GNB5, DPP6, IFT122, FEN1, FRYL, KLC4, POC1A, TOM1L2, USP33, CDH8, STYX, RPS6KA2, ZNF488, RPS27A, BCAR1, GRB2, ADAMTS17, CLIP1, STK36, CRELD2, NSD1, LEPR, PRDX3, SLC17A1, NSD2,
HIF1A, NR1I2, PLBD1, CDC6, SYNE2, ZNF596, MCM5, TM9SF2, PBK, DLG5, FBXO6, NECAB2, RNASEH2B, OTUD3, DNASE1, USP7, HACD1, CACNG6, TMEM59, PDGFA, BRCA1, TBPL2, PIK3R1, MGAT3, RMDN3,
NDUFV2, PDGFRB, SRP9, MARCHF11, ADCYAP1R1, PEG10, KLC2, PLK1, SUCLG1, AKAP17A, RHOT2, CDKN2A, GALNS, RGS16, CTCFL, PLAGL2, FBXL20, GTSF1, CDKN3, DUSP4, GRIA1, PRSS36, CENPC, SPECC1L, DLG1,
SLC17A2, C1GALT1, MCM10, TULP3, ZNF451, CPNE1, HACD4, SHARPIN, UPF1, UHRF1, EGF, AFG2A, TBC1D2, GPR158, KLHDC9, ADA2, SDF2, FANCD2, PALS2, ITGAE, CFAP251, LSM14B, AMIGO1, BMP2, CACNG2,
IRS1, ODF2L, ARL4A, COL6A3, SLC33A2, ARRB1, YWHAH, USF2, PIK3CG, SDF2L1, SNTB2, DOLPP1, MAGI2, FOXO1, SLCO1B1, MRPS14, EXD1, TRAF6, NOP53, PARD6B, ZNF700, TPTE, MARF1, TRIM5, HFM1,
KCNA1, MAP3K15, AUP1, TNS2, FKBP6, SLC35B1, HUWE1, CLPTM1L, DNAJC6, TBPL1, PLCG1, GPR153, SEPTIN14, GMEB2, PPP2R2B, ALDH9A1, MFF, ENTR1, LEKR1, CDC14A, CHRNB2, BCAS1, AKAP8, UTRN, GRIA2,
ADA, ANTXR1, BBS4, E2F5, KDM4B, CAP2, BUB1B-PAK6, NASP, WDR33, YY1, PLEKHS1, CCNA1, RCHY1, TNS3, TP53INP1, TRAF2, ZNF337, USF1, BSN, STRN4, CREG1, DNAJC25, NF1, TJP1, TNS1,
KLC1, TMEM245, CTSL, NCOR2, ZNF487, KHDRBS3, OSBP2, CFTR, CLIP2, GRIA4, CD274, AURKA, SSH2, CEP85L, KIF23, DYNC2I2, SAMD4B, ASB4, SLC6A4, GUCY1A1, DCTN1, PARK7, NRDC, CATSPERE, C1QBP,
PRDM12, DUSP28, NME6, EHMT2, RAD9A, LRIG3, DMD, VPS13A, TDRD5, YWHAB, TACR3, SPO11, CCNF, DUSP9, GCN1, LMF2, RARA, ATAD3A, MAGI3, FBXO9, TNFRSF19, FRY, PGK1, DAXX, ZDHHC4,
ATAD5, REEP4, RAD54B, ZMYM2, PTGR2, UNG, KLHL10, CTNNB1, FLT3LG, RUNX3, TXNL1, TDRD12, GPR179, DRP2, TMEM201, SRGAP3, GIN1, TSSK1B, CCNJL, RCL1, LURAP1, ANKRD2, HAUS2, RBM25, PPP2R2A,
DUSP29, SASS6, MEAF6, EFCAB7, NHERF1, TESK2, TM2D1, CABLES2, ELAVL3, VPS13C, E2F2, CRYBA1, THAP9, CD8A, RO60, MON2, DRC2, CCR2, KCNAB2, SULT1E1, GEMIN5, NHERF2, PDZD8, PLEKHM2
